Organism: Mus musculus
Source: Gene Ontology annotations
Aspect: molecular function
Evidence codes: ISO sequence orthology

Genes annotated directly (1):
- Ezhip (EZH inhibitory protein): enables, ISO

GO term: histone methyltransferase inhibitor activity
Binds to and stops, prevents or reduces the activity of a histone methyltransferase.
Identifier: GO:0180000
Parent terms: is a enzyme inhibitor activity
